microRNA set: Epilepsy temporal lobe
Species: Homo sapiens
Database: miEAA, MNDR precursor

microRNAs (100):
hsa-let-7b, hsa-let-7e, hsa-mir-100, hsa-mir-106a, hsa-mir-106b, hsa-mir-10b, hsa-mir-1234, hsa-mir-1238, hsa-mir-126, hsa-mir-129-1, hsa-mir-129-2, hsa-mir-1304, hsa-mir-130a, hsa-mir-130b, hsa-mir-132, hsa-mir-134, hsa-mir-140, hsa-mir-141, hsa-mir-146a, hsa-mir-146b, hsa-mir-155, hsa-mir-17, hsa-mir-181d, hsa-mir-182, hsa-mir-183,
hsa-mir-185, hsa-mir-187, hsa-mir-191, hsa-mir-193a, hsa-mir-193b, hsa-mir-195, hsa-mir-197, hsa-mir-199b, hsa-mir-200a, hsa-mir-200c, hsa-mir-204, hsa-mir-20a, hsa-mir-21, hsa-mir-210, hsa-mir-211, hsa-mir-212, hsa-mir-214, hsa-mir-221, hsa-mir-222, hsa-mir-223, hsa-mir-23b, hsa-mir-25, hsa-mir-26b, hsa-mir-27a, hsa-mir-27b,
hsa-mir-299, hsa-mir-29c, hsa-mir-301a, hsa-mir-302b, hsa-mir-30a, hsa-mir-30b, hsa-mir-30c-1, hsa-mir-30d, hsa-mir-32, hsa-mir-324, hsa-mir-330, hsa-mir-335, hsa-mir-338, hsa-mir-340, hsa-mir-34b, hsa-mir-34c, hsa-mir-361, hsa-mir-362, hsa-mir-374a, hsa-mir-374b, hsa-mir-375, hsa-mir-380, hsa-mir-383, hsa-mir-411, hsa-mir-423,
hsa-mir-425, hsa-mir-432, hsa-mir-433, hsa-mir-449b, hsa-mir-487a, hsa-mir-490, hsa-mir-493, hsa-mir-494, hsa-mir-495, hsa-mir-497, hsa-mir-501, hsa-mir-502, hsa-mir-504, hsa-mir-519d, hsa-mir-519e, hsa-mir-520f, hsa-mir-548c, hsa-mir-590, hsa-mir-597, hsa-mir-625, hsa-mir-660, hsa-mir-92b, hsa-mir-95, hsa-mir-99a, hsa-mir-99b
